# Bacterial Keratitis

Organism: Homo sapiens
Source: Harmonizome dataset DisGeNET Gene-Disease Associations
Set type: disease
Association: gene-disease associations curated from genetic association studies
Measurement: genetic association by data aggregation from genome-wide association and other genetic association studies

Genes (17):
- ABCC11 (ATP binding cassette subfamily C member 11)
- ABCC8 (ATP binding cassette subfamily C member 8)
- ACTB (actin beta)
- ALOX15 (arachidonate 15-lipoxygenase)
- ALOX5 (arachidonate 5-lipoxygenase)
- BCL10 (BCL10 immune signaling adaptor)
- CXCL8 (C-X-C motif chemokine ligand 8)
- DEFB109B (defensin beta 109B)
- FLT4 (fms related receptor tyrosine kinase 4)
- FPR2 (formyl peptide receptor 2)
- HEYL (hes related family bHLH transcription factor with YRPW motif like)
- IL1B (interleukin 1 beta)
- IL6 (interleukin 6)
- S100A8 (S100 calcium binding protein A8)
- SMOX (spermine oxidase)
- TMSB4X (thymosin beta 4 X-linked)
- VIP (vasoactive intestinal peptide)

Link: https://www.disgenet.org/browser/0/1/0/C0854211
